Organism: Homo sapiens
Source: GeneSigDB
Tissue: Ovarian
Study organism: Human
Platform: tissue microarray
Source paper: PMID 21131918, Table11

Genes (9):
MDM2, CDKN2A, TFF3, DKK1, HNF1B, WT1, VIM, TP53, PGR

Signature: Ovarian_Kalloger10_9genes_IHCpanel
Table 1.  A nine-marker immunohistochemical maker panel that can be used to objectively support classification into one of the five major subtypes of ovarian carcinoma; Clear Cell, Endometrioid, Mucinous, High-grade and low grade serous
